Organism: Homo sapiens
Source: miEAA, GO Annotations indirect mature

microRNAs (73):
hsa-miR-1226-5p, hsa-miR-1273h-5p, hsa-miR-1323, hsa-miR-148a-5p, hsa-miR-149-3p, hsa-miR-186-3p, hsa-miR-205-3p, hsa-miR-224-3p, hsa-miR-24-3p, hsa-miR-30b-3p, hsa-miR-30c-1-3p, hsa-miR-30c-2-3p, hsa-miR-3122, hsa-miR-3126-5p, hsa-miR-3178, hsa-miR-3650, hsa-miR-3672, hsa-miR-3689a-3p, hsa-miR-3689b-3p, hsa-miR-3689c, hsa-miR-3692-3p, hsa-miR-378a-5p, hsa-miR-3913-5p, hsa-miR-3929, hsa-miR-4284,
hsa-miR-4320, hsa-miR-4329, hsa-miR-4478, hsa-miR-4486, hsa-miR-4508, hsa-miR-450a-1-3p, hsa-miR-4510, hsa-miR-4635, hsa-miR-4663, hsa-miR-4728-5p, hsa-miR-4733-5p, hsa-miR-4738-3p, hsa-miR-485-5p, hsa-miR-488-5p, hsa-miR-499a-3p, hsa-miR-499b-3p, hsa-miR-522-3p, hsa-miR-526b-5p, hsa-miR-548o-3p, hsa-miR-5582-3p, hsa-miR-5683, hsa-miR-590-3p, hsa-miR-6127, hsa-miR-6129, hsa-miR-6130,
hsa-miR-6133, hsa-miR-628-5p, hsa-miR-6506-3p, hsa-miR-6513-5p, hsa-miR-665, hsa-miR-6734-5p, hsa-miR-6779-5p, hsa-miR-6780a-5p, hsa-miR-6785-5p, hsa-miR-6788-5p, hsa-miR-6799-5p, hsa-miR-6834-5p, hsa-miR-6864-3p, hsa-miR-6875-5p, hsa-miR-6883-5p, hsa-miR-6884-5p, hsa-miR-7106-5p, hsa-miR-7160-5p, hsa-miR-8077, hsa-miR-8485, hsa-miR-873-3p, hsa-miR-873-5p, hsa-miR-887-5p

microRNA set: mRNA cleavage stimulating factor complex (GO:0005848)
